Transcription factor: ZFP69B (ZFP69 zinc finger protein B)
Species: Homo sapiens
Database: ChEA3 tissue library, colon
Content: genes co-expressed with the factor in samples of this tissue

Co-expressed genes (300):
CTC-563A5.4, NPM1P21, RP11-111K18.1, RPL7AP66, CCL26, DCLRE1B, RWDD2A, SPATC1L, IGKV1-9, PARS2, DHX29, GAPDHP63, AC006116.22, RP11-419M24.5, IGKV1-37, CTB-70D19.1, ZBTB49, IL9R, CRNKL1, NF1P10, TAF1B, TXNDC9, LTC4S, MTCO1P15, TSLIG2,
SNAP23P1, NRSN2, FKBP7, IL31RA, DYNLT2B, RP11-214N16.2, CNKSR2, COMMD2, PET117, CSTF1, RP11-445P17.5, CCDC34, KRT84, MED31, PSMG2, OR7E43P, RP5-1055C14.6, RP11-288G3.3, NEUROD2, AC096664.1, PDCD2L, ABRAXAS2, GLRX3, OR1A2, RP11-629P16.1,
GOT2, PDC, NKX3-1, EPDR1, SPATA31B1P, CYCSP35, MRPL32, SHLD3, KRT8P43, FAM86KP, CHCHD4P4, TOR1A, TSSK1B, RP11-90H3.1, TBR1, TMA16, USP27X, IGLV3-27, GALR3, PKMP5, GTF2H1, CDC123, RP11-289I10.2, HSPA14, SLC66A3,
RP11-46A10.6, TMEM126A, SLX9P1, RNF121, GAPDHP2, BPGM, CTC-534B23.1, NLE1, MARCHF4, C5orf15, OR8I1P, RP11-497K15.1, RPS26P30, RP11-1094M14.7, ZWILCH, KRT8P34, PANX1, MED10, ABHD14A, RP11-16L9.1, RP11-269G24.8, PSMD14, RNF181, MESD, APOBEC3D,
NOAZFP, RP11-445J14.1, PSMB5, TBC1D3P2, MED30, IGKV1D-16, PCDHA5, RWDD3, RP11-293B20.2, MRPS6, PDCL, PPM1N, MRPS18C, DYNLT3, CPZ, ING2, RGS4, WDFY1, TPT1P2, RFESDP1, DPP3, WDR20, IFI27L2, RP11-161H23.8, YWHAZP4,
IER3IP1, CH507-42P11.1, VAMP3, RP11-481E4.1, RPL12P44, DDX43, KDM4D, AREL1, TFF3, IGLV3-22, SLC35E4, CBLN4, CTD-2006C1.10, RPP25, UBE2N, GABBR2, TEFM, NPAT, TMEM35B, RP13-93L13.2, PRR34, CLIC4P1, EDEM2, EFNA4, NUDT6,
UBA3, COX7A2, CTDSPL2, DORIP1, ATP6V1F, TRIM80P, FBXO21, TUBG1P, CNIH1, B3GNT2, RPL21P109, CKLF, E2F7, C11orf52, KRT8P46, PCMT1, PSMA2, NDUFC1, LRRC47, KRTAP10-12, DDX31, NUDT8, NFYAP1, RP11-154D6.2, ATG4C,
GOPC, IGHV4-39, ZG16B, PM20D1, AC006509.7, ZNF596, SHPK, NCBP2AS2, DHRS7B, OCIAD2, TZMP1, HSD17B10, BCKDHA, GPSM1, MTND6P19, ARL6, TMX2-CTNND1, RAD54B, TCEA1, ANKRD39, MAP10, RPL12P35, GALK1, RP11-113I24.1, EIF3M,
ZNF420, FTH1P10, AGTRAP, GAPDHP40, RPL36AL, IGKV6D-21, C15orf61, LRTM1, LSM2, RPS15AP6, IGKV1-8, THAP7, THY1, RP11-346C16.2, MAIP1, RAB19, E2F3P1, TPM3P1, ZNF132, PVRIG2P, TBL2, KRT18P34, PIP4P2, KRT14, GLYATL3,
METTL25, MANBA, TIMM10B, RP11-404K5.2, GOLGA2P10, KRT18P31, RNF216P1, CALHM1, ERHP1, IGKV2D-24, RTN2, CHMP2B, DTL, IGLV9-49, LRRC37A5P, CFAP119, PWP1, URI1, ANAPC13, GAPDHP70, XCL1, ANXA2P1, WDR48, IMP3, CLVS1,
HEATR3, CDNF, SERPINB8, GSTP1, AGK, RP5-1166A24.1, ACTRT3, C8orf88, SMUG1, XXBAC-BPG181M17.5, SLC38A12, AZIN1, FOXS1, RPL14P1, TMEM25, DCD, AMMECR1L, RP5-878I13.1, DGCR6, RIC8B, TIGD7, RPL7P59, DPCD, SMIM22, SPSB1,
SMNDC1, TVP23C-CDRT4, TAF9, GARS1, ANXA8, PRKRA, KIAA1586, SLC25A5P2, PGDP1, ZNF209P, IGFALS, RPL35, TMED9, LIN54, PPIB, DIO3, TRAF6P1, C2orf66, BOLA2B, LRRC4C, OIP5, C2orf69, IFT56, ERG28, ZMAT5
